Curated Gene Ontology annotations of one organism
Evidence codes: IDA direct assay; IEP expression pattern; ISS sequence or structural similarity

paclitaxel biosynthetic process (biological process, GO:0042617)
- PCL (Beta-phenylalanine coenzyme A ligase): acts upstream of or within, IDA PMID:25899320
- TDC1 (Taxadiene synthase): involved in, ISS
- TB328 (C4-beta,C20-epoxidase): involved in, ISS

phenylpropanoid metabolic process (biological process, GO:0009698)
- PCL: involved in, IDA PMID:25899320

response to jasmonic acid (biological process, GO:0009753)
- PCL: involved in, IEP PMID:25899320
- TB328: involved in, IEP PMID:25899320

chloroplast (cellular component, GO:0009507)
- TDC1: located in, ISS

cytosol (cellular component, GO:0005829)
- PCL: located in, IDA PMID:25899320

endoplasmic reticulum (cellular component, GO:0005783)
- TB328: located in, ISS

extracellular region (cellular component, GO:0005576)
- P85357 (Thaumatin-like protein 5): located in, ISS
- P85339 (Thaumatin-like protein 1): located in, ISS
- P85340 (Thaumatin-like protein 2): located in, ISS
- P85356 (Thaumatin-like protein 4): located in, ISS

4-coumarate-CoA ligase activity (molecular function, GO:0016207)
- PCL: enables, IDA PMID:25899320

CoA-ligase activity (molecular function, GO:0016405)
- PCL: enables, IDA PMID:25899320

dioxygenase activity (molecular function, GO:0051213)
- TB328: enables, ISS

oxidoreductase activity (molecular function, GO:0016491)
- TB328: enables, ISS

taxadiene synthase activity (molecular function, GO:0050553)
- TDC1: enables, ISS

Organism: Taxus baccata
